# MP_ABNORMAL_INNER_EAR_CANAL_MORPHOLOGY

Organism: Mus musculus
Source: MSigDB 2026.2.Mm, Mammalian Phenotype Ontology

any structural anomaly of the tubular ducts of the inner ear

Members (64):
- Arb2a (ARB2 cotranscriptional regulator A)
- Bdnf (brain derived neurotrophic factor)
- Bmp4 (bone morphogenetic protein 4)
- Bmp7 (bone morphogenetic protein 7)
- Cacng2 (calcium channel, voltage-dependent, gamma subunit 2)
- Cert1 (ceramide transporter 1)
- Chd7 (chromodomain helicase DNA binding protein 7)
- Cmah (cytidine monophospho-N-acetylneuraminic acid hydroxylase)
- Dlx5 (distal-less homeobox 5)
- Efnb2 (ephrin B2)
- Espn (espin)
- Eya1 (EYA transcriptional coactivator and phosphatase 1)
- Fgf10 (fibroblast growth factor 10)
- Fgf3 (fibroblast growth factor 3)
- Fgfr2 (fibroblast growth factor receptor 2)
- Fign (fidgetin)
- Foxi1 (forkhead box I1)
- Gata3 (GATA binding protein 3)
- Gbx2 (gastrulation brain homeobox 2)
- Gli3 (GLI-Kruppel family member GLI3)
- Grxcr1 (glutaredoxin, cysteine rich 1)
- H13 (histocompatibility 13)
- Hmx2 (H6 homeobox 2)
- Hmx3 (H6 homeobox 3)
- Hoxa1 (homeobox A1)
- Igf1r (insulin-like growth factor I receptor)
- Jag1 (jagged 1)
- Kcne1 (potassium voltage-gated channel, Isk-related subfamily, member 1)
- Kcnj10 (potassium inwardly-rectifying channel, subfamily J, member 10)
- Kcnq1 (potassium voltage-gated channel, subfamily Q, member 1)
- Kmt2d (lysine (K)-specific methyltransferase 2D)
- Lmo4 (LIM domain only 4)
- Lmx1a (LIM homeobox transcription factor 1 alpha)
- Lrig3 (leucine-rich repeats and immunoglobulin-like domains 3)
- Mafb (MAF bZIP transcription factor B)
- Mcoln3 (mucolipin 3)
- Myo6 (myosin VI)
- Naglu (alpha-N-acetylglucosaminidase (Sanfilippo disease IIIB))
- Nfix (nuclear factor I/X)
- Nr4a3 (nuclear receptor subfamily 4, group A, member 3)
- Ntn1 (netrin 1)
- Ntrk2 (neurotrophic tyrosine kinase, receptor, type 2)
- Otog (otogelin)
- Otx1 (orthodenticle homeobox 1)
- Pax2 (paired box 2)
- Pax3 (paired box 3)
- Pou3f4 (POU domain, class 3, transcription factor 4)
- Pou4f3 (POU domain, class 4, transcription factor 3)
- Psph (phosphoserine phosphatase)
- Rubie (RNA upstream of Bmp4 expressed in inner ear)
- S1pr2 (sphingosine-1-phosphate receptor 2)
- Shh (sonic hedgehog signaling molecule)
- Six1 (sine oculis-related homeobox 1)
- Slc12a2 (solute carrier family 12, member 2)
- Slc25a13 (solute carrier family 25 (mitochondrial carrier, adenine nucleotide translocator), member 13)
- Slc26a4 (solute carrier family 26, member 4)
- Slitrk6 (SLIT and NTRK-like family, member 6)
- Sox2 (SRY (sex determining region Y)-box 2)
- Srrm4 (serine/arginine repetitive matrix 4)
- Tbx1 (T-box 1)
- Tbx10 (T-box 10)
- Tgfb2 (transforming growth factor, beta 2)
- Vangl2 (VANGL planar cell polarity 2)
- Zeb1 (zinc finger E-box binding homeobox 1)

Exact source: MP:0002729
